GO term: negative regulation of necroptotic process
Species: Mus musculus
Database: Gene Ontology annotations
Description: Any process that decreases the rate, frequency or extent of a necroptotic process, a necrotic cell death process that results from the activation of endogenous cellular processes, such as signaling involving death domain receptors or Toll-like receptors.
Identifier: GO:0060546
Parent terms: is a regulation of necroptotic process; is a negative regulation of programmed necrotic cell death
Regulates: negatively regulates necroptotic process
Aspect: biological process
Evidence codes: IBA biological aspect of ancestor; IDA direct assay; IEA electronic annotation; IGI genetic interaction; IMP mutant phenotype; ISO sequence orthology; ISS sequence or structural similarity

Genes annotated directly (18):
- Adprs (ADP-ribosylserine hydrolase): involved in, IDA PMID:30830864
- Birc2 (baculoviral IAP repeat-containing 2): acts upstream of or within, IGI with Tnf PMID:21052097 | involved in, IBA; IEA
- Birc3 (baculoviral IAP repeat-containing 3): involved in, IMP PMID:21052097; IBA; IEA
- Bok (BCL2-related ovarian killer): involved in, IMP PMID:27098698
- Casp2 (caspase 2): involved in, ISO
- Casp8 (caspase 8): acts upstream of or within, IGI with Tnf (negatively regulates necroptotic process) PMID:21368763; IGI with Cflar (negatively regulates necroptotic process) PMID:21368763; IGI with Ripk3 (negatively regulates necroptotic process) PMID:21368763; IGI with Ripk3 (negatively regulates necroptotic process) PMID:21402742; 3 more | involved in, IMP PMID:31511692; IMP PMID:31748744; IMP PMID:31827281; IEA; 1 more
- Cav1 (caveolin 1, caveolae protein): involved in, IMP PMID:23049990
- Cflar (CASP8 and FADD-like apoptosis regulator): acts upstream of or within, IGI with Tnf (negatively regulates necroptotic process) PMID:21368763; IGI with Casp8 (negatively regulates necroptotic process) PMID:21368763; IGI with Ripk3 (negatively regulates necroptotic process) PMID:21368763; IGI with Tnf PMID:22089168; 1 more
- Fadd (Fas associated via death domain): acts upstream of or within, IGI with Tnf PMID:22089168; IGI with Ripk3 PMID:22675671
- Fzd9 (frizzled class receptor 9): involved in, ISS
- Map3k7 (mitogen-activated protein kinase kinase kinase 7): involved in, IMP PMID:21052097
- Mutyh (mutY DNA glycosylase): involved in, IMP PMID:28059467
- Peli1 (pellino 1): involved in, IMP PMID:29883609; IEA; ISO
- Rbck1 (RanBP-type and C3HC4-type zinc finger containing 1): acts upstream of or within, IGI with Tnf PMID:22089168
- Ripk1 (receptor (TNFRSF)-interacting serine-threonine kinase 1): involved in, IMP PMID:24813849; IMP PMID:24813850; IMP PMID:27819681; IMP PMID:27819682
- Rnf31 (ring finger protein 31): acts upstream of or within, IGI with Tnf PMID:22089168
- Slc25a4 (solute carrier family 25 (mitochondrial carrier, adenine nucleotide translocator), member 4): involved in, IEA; ISO
- Ybx3 (Y box protein 3): involved in, IEA; ISO
